Organism: Rattus norvegicus
Source: Rat Genome Database, Mammalian Phenotype annotations

Genes whose perturbation gives this phenotype (1):
- Abcg5 (ATP binding cassette subfamily G member 5): PMID:16026620

Phenotype: increased phytosterol level
increased amount of plant sterols often as a result of hyperabsorbtion of phytosterols and decreased biliary excretion of dietary sterols; commonly ingested phytosterols include beta-sitosterol, campesterol, and stigmasterol
Identifier: MP:0010077
Synonyms: increased plant sterol concentration; increased plant sterol level; phytosterolemia; sitosterolemia
Parent terms: is a abnormal phytosterol level; is a increased sterol level
